Organism: Candida albicans SC5314
Source: Gene Ontology annotations
Aspect: biological process
Evidence codes: IBA biological aspect of ancestor

Genes annotated directly (1):
- CAALFM_CR04920WA (uncharacterized protein): involved in, IBA

GO term: glycine import into mitochondrion
The process in which glycine is transported from the cytosol into the mitochondrial matrix.
Identifier: GO:1904983
Synonyms: transmembrane glycine transport from cytosol to mitochondrion
Parent terms: is a amino acid transmembrane transport; is a glycine transport; is a import into the mitochondrion; is a carboxylic acid transmembrane transport
